# RNA import into nucleus

Organism: Schizosaccharomyces pombe
Source: Gene Ontology annotations
Aspect: biological process
Evidence codes: ISO sequence orthology

The import of RNA from the cytoplasm to the nucleus.

Genes annotated directly (1):
- mtr10 (karyopherin Mtr10): involved in, ISO

Identifier: GO:0006404
Synonyms: RNA import into cell nucleus; RNA transport from cytoplasm to nucleus; RNA-nucleus import
Parent terms: is a RNA transport; is a import into nucleus
